congenital myasthenic syndrome 4A
Homo sapiens, Alliance of Genome Resources disease annotations

A congenital myasthenic syndrome characterized by postsynaptic neuromuscular junction defects, early-onset progressive muscle weakness, and prolonged opening and activity of the acetylcholine receptor channel that has material basis in heterozygous or rarely biallelic mutation in the CHRNE gene on chromosome 17p13.

Identifier: DOID:0110678
Synonyms: CMS1A1; CMS4A; CMS Ia1; congenital myasthenic syndrome 4A, slow-channel; Congenital Myasthenic Syndrome Type Ia1; congenital myasthenic syndrometype Ia1
Parent terms: is a autosomal dominant disease; is a autosomal recessive disease; is a congenital myasthenic syndrome 4
Evidence codes: IAGP association of genotype and phenotype; IEA electronic annotation

Associated genes (1):
- CHRNE (cholinergic receptor nicotinic epsilon subunit): implicated via orthology, IEA based on Chrne (Mmu) | implicated, IAGP
